# PT-102

Organism: Homo sapiens
Source: Probes & Drugs

Targets (4):
- ALDH1A1 (aldehyde dehydrogenase 1 family member A1): biochemical pActivity 4.75
- RORC (RAR related orphan receptor C): biochemical pActivity 5.92
- ERVW-4 (endogenous retrovirus group W member 4): biochemical pActivity 6.86
- TGR: biochemical pActivity 5.15
